Peromyscus eremicus: curated Gene Ontology annotations
Source: UniProt-GOA
Evidence codes: ISS sequence or structural similarity

mitochondrial electron transport, NADH to ubiquinone (biological process, GO:0006120)
- MT-ND3 (NADH-ubiquinone oxidoreductase chain 3): involved in, ISS

mitochondrial inner membrane (cellular component, GO:0005743)
- MT-ND3: located in, ISS

NADH dehydrogenase (ubiquinone) activity (molecular function, GO:0008137)
- MT-ND3: enables, ISS
